IgE binding
Gallus gallus, Gene Ontology annotations

Binding to an immunoglobulin of the IgE isotype.

Identifier: GO:0019863
Parent terms: is a immunoglobulin binding
Aspect: molecular function
Evidence codes: IBA biological aspect of ancestor; IDA direct assay; IEA electronic annotation; IMP mutant phenotype

Genes annotated directly (2):
- SPINK7 (serine peptidase inhibitor, Kazal type 7 (putative)): enables, IMP PMID:11944924; IDA PMID:1692814
- LGALS3 (galectin 3): enables, IBA; IEA
